GO term: CD8 receptor binding
Species: Canis lupus familiaris
Database: Gene Ontology annotations
Description: Binding to a CD8, a receptor found on the surface of thymocytes and cytotoxic and suppressor T-lymphocytes.
Identifier: GO:0042610
Parent terms: is a signaling receptor binding
Aspect: molecular function
Evidence codes: IEA electronic annotation

Genes annotated directly (1):
- LCK (LCK proto-oncogene, Src family tyrosine kinase): enables, IEA
